Organism: Homo sapiens
Source: Harmonizome dataset DGIdb Drug Targets 2026
Set type: drug
Association: protein-drug associations by data aggregation and curation
Measurement: association by data aggregation

Genes (8):
SLC38A5, SLC15A3, SLC15A4, CA5A, CA14, CA7, CA1, EHMT2

Gene list: HISTIDINE
Link: https://dgidb.org/results?searchType=drug&searchTerms=HISTIDINE
